Organism: Homo sapiens
Source: Gene Ontology annotations (part 4 of 12)
Aspect: cellular component
Further genes annotated only to more specific terms: 1052
Evidence codes: EXP inferred from experiment; HDA high-throughput direct assay; IBA biological aspect of ancestor; IC inferred by curator; IDA direct assay; IEA electronic annotation; IGI genetic interaction; IMP mutant phenotype; IPI physical interaction; ISO sequence orthology; ISS sequence or structural similarity; NAS non-traceable author statement; TAS traceable author statement

Genes annotated directly, continued:
- POLR2F: located in, NAS PMID:23150253; IDA PMID:30190595; EXP PMID:33335104; NAS PMID:33558764; 2 more
- GEMIN2: is active in, IBA | located in, TAS PMID:9323130; IEA
- METTL5: located in, IDA PMID:31564433; IDA PMID:34948388; IEA
- XPO6: located in, IC PMID:14592989; IEA
- COMMD4: located in, EXP PMID:21778237; IEA
- HINT1: is active in, IBA | located in, IDA PMID:10958787; EXP PMID:16014379; EXP PMID:19112177; IDA PMID:9770345; 2 more
- E2F3: located in, IDA PMID:17062573; IEA
- INTS11 (integrator complex subunit 11): is active in, IDA PMID:29471365; IDA PMID:39032489; IDA PMID:39032490; IBA | located in, IDA PMID:23904267; NAS PMID:32647223; EXP PMID:36454007; IEA
- CLIC2: located in, TAS PMID:16130169
- CCDC86: located in, IDA PMID:17300783; IEA
- SLC2A14: located in, HDA (part of sperm) PMID:21630459
- RYBP: is active in, IBA | located in, EXP PMID:11395500; EXP PMID:11953439; EXP PMID:14765135; IDA PMID:27060496; 1 more
- INTS3: is active in, IDA PMID:29471365; IDA PMID:39032490 | located in, EXP PMID:19605351; IDA PMID:19683501; IDA PMID:23904267; NAS PMID:32647223; 1 more
- DNTTIP2: located in, EXP PMID:12786946; EXP PMID:15047147; IEA
- KMT2E (lysine methyltransferase 2E (inactive)): located in, IDA PMID:23629655; IDA PMID:26678539
- GATA1: is active in, IBA | located in, IDA PMID:10700180; IDA (existence overlaps erythrocyte differentiation) PMID:17167422; IDA PMID:2467208; EXP PMID:35030251; 1 more
- DDX42: is active in, IBA | located in, EXP PMID:16397294; IDA PMID:19377511; IEA
- CUL4B: is active in, IDA PMID:25970626; IBA | located in, EXP PMID:18593899; EXP PMID:19801544; NAS PMID:22118460; IEA
- RORA: is active in, IBA | located in, EXP PMID:18354202; IDA PMID:18658046; IDA PMID:19965867; IEA
- MEOX2: is active in, IBA | located in, EXP PMID:19266028; IDA PMID:22206000; IEA
- CSRNP1: is active in, IBA | located in, IEA; ISS PMID:17726538
- XRCC4: is active in, IDA PMID:25597996 | located in, IDA PMID:12589063; NAS PMID:16439205; EXP PMID:16478998; NAS PMID:19332554; 6 more
- SOX8: is active in, IBA | located in, IC PMID:10662550; IDA PMID:18512230; IEA
- BACH1: colocalizes with, HDA PMID:16780588 | is active in, IBA | located in, IDA PMID:12511571; NAS PMID:1655749; HDA PMID:16791210; NAS PMID:20102225; 3 more
- NFE4 (nuclear factor, erythroid 4): located in, IDA PMID:11003662; IEA
- HELLS: is active in, IBA | located in, EXP PMID:31802118; IEA
- SPHK1: located in, EXP PMID:14575709; EXP PMID:19854831; EXP PMID:29662056; ISS; 1 more
- GPRASP2: is active in, IBA | located in, IDA PMID:15302935
- ZBTB38: is active in, IBA | located in, IDA PMID:16354688; ISS; IEA
- LBR: located in, IDA PMID:21327084; IEA
- EEF1AKMT2: located in, IDA PMID:25144183; IEA
- ZUP1: is active in, IBA | located in, EXP PMID:29476094; EXP PMID:29576527; EXP PMID:29576528; IEA
- SETD1A (SET domain containing 1A, histone lysine methyltransferase): located in, IDA PMID:17500065; IMP PMID:22723415
- BCL10: located in, IDA PMID:16280327
- ALX1: is active in, IBA | located in, IDA PMID:23288509; EXP PMID:8756334; IDA PMID:9753625; IEA
- UBA3: is active in, IBA | located in, IDA
- CCDC117: located in, EXP PMID:30742009; IEA
- CCDC62: located in, IDA (part of epithelial cell of prostate; part of prostate stromal cell) PMID:19126643; IEA
- CTCF: located in, IDA PMID:28319062; IDA PMID:31547883; IDA PMID:9407128; IEA
- RNF169: is active in, IBA | located in, IDA PMID:22733822
- SAP30BP: is active in, IBA | located in, IDA PMID:15496587; IEA
- CPSF6: located in, EXP PMID:15169763; IDA PMID:19864460; IDA PMID:20695905; IDA PMID:30916345; 2 more
- TSG101: located in, EXP PMID:17229889; IEA
- ZBED4: located in, IDA PMID:17209048; IDA PMID:19369242; IDA PMID:22693546; IEA
- KRT2: located in, HDA (part of sperm) PMID:21630459
- TNPO1 (transportin 1): is active in, IBA | located in, TAS PMID:9144189; IEA
- PPARGC1A: is active in, IDA PMID:10713165; IDA PMID:36228616; IBA | located in, TAS PMID:12588810; EXP PMID:22589246; IDA PMID:23836911; ISS; 1 more
- CREB1: is active in, IDA PMID:11522779 | located in, NAS PMID:12871976; NAS PMID:1655749; NAS PMID:20102225; IDA PMID:8798441; 1 more
- SIK1: is active in, IBA | located in, IDA PMID:16306228; EXP PMID:29211348; IEA
- RPS27A: is active in, IBA | located in, HDA (part of sperm) PMID:21630459; IEA
- TAF4: located in, EXP PMID:23332750; IEA
- IGFBP5 (insulin like growth factor binding protein 5): located in, EXP PMID:20345844; EXP PMID:26103640; IEA
- RPS3A: located in, HDA (part of sperm) PMID:21630459; ISS; IEA
- CDKN2C: is active in, IBA | located in, IDA PMID:11800646
- TAF13: located in, EXP PMID:23332750; EXP PMID:9695952; IEA
- USP22: is active in, IC PMID:27030811 | located in, EXP PMID:32130408; IEA
- APOBEC3G (apolipoprotein B mRNA editing enzyme catalytic subunit 3G): is active in, IBA | located in, EXP PMID:18667511; IEA
- CIMIP2C: located in, HDA (part of sperm) PMID:21630459
- USP16: located in, IDA PMID:17914355; IEA
- ATF6B: is active in, IBA | located in, IDA (existence overlaps response to endoplasmic reticulum stress) PMID:11256944; TAS PMID:22013210; NAS PMID:23661758; TAS PMID:8586413; 1 more
- TFAP2C: is active in, IBA | located in, IDA PMID:24413532; IEA
- ZNF219: is active in, IBA | located in, IDA PMID:10819330; IDA PMID:14621294; IEA
- DTL: is active in, IBA | located in, IDA PMID:17106265; IDA PMID:26431207; IEA
- FGF2: is active in, IBA | located in, EXP PMID:22321063; IEA
- MORC1: is active in, IBA | located in, TAS PMID:10369865; ISS; IEA
- RAPGEF5: located in, IDA PMID:10486569; IEA
- PPAN: located in, IDA PMID:15302935
- STAT5A (signal transducer and activator of transcription 5A): is active in, IC PMID:12393707; IC PMID:20974963; IC PMID:7568001; IC PMID:8631883; 2 more | located in, EXP PMID:15534001; IEA
- LIG4: is active in, IDA PMID:25934149 | located in, IDA PMID:12589063; NAS PMID:19332554; EXP PMID:21982441; EXP PMID:24984242; 2 more
- MACO1 (macoilin 1): located in, IEA; ISS PMID:12459264
- HIPK1: is active in, IBA | located in, IDA PMID:15701637; EXP PMID:16390825; EXP PMID:18219322; EXP PMID:19646965; 2 more
- EPN3: located in, IDA PMID:11359770; IEA
- PSMC6: located in, IDA PMID:10419517; HDA (part of sperm) PMID:21630459; IEA
- HNF1B: is active in, IBA | located in, IDA PMID:15355349; IDA PMID:15509593; IEA
- TBL1Y: located in, IDA PMID:30341416; IEA
- LEO1: located in, IDA PMID:20178742; IEA
- KAT6B: is active in, IBA | located in, TAS PMID:10497217; IDA PMID:18794358; IEA
- MYOD1: is active in, IBA | located in, TAS PMID:3175662; IEA
- SOX2: is active in, IBA | located in, IC PMID:16153702; IDA (part of glial cell) PMID:17291498; IDA PMID:18027866; IDA PMID:18285410; 3 more
- EXOSC2: located in, IDA PMID:17545563; IDA PMID:20531386; TAS PMID:8600032; IEA
- DYNLT4 (dynein light chain Tctex-type 4): located in, ISS; IEA | part of, ISS
- SF3A2: located in, EXP PMID:10882114; IDA PMID:18559850; IDA PMID:21349847; IDA PMID:29360106; 5 more
- TUBB3: located in, HDA (part of sperm) PMID:21630459
- QRICH1: located in, EXP PMID:30281152; IDA PMID:33384352; EXP PMID:40608935; IEA
- GARIN3: located in, HDA (part of sperm) PMID:21630459
- TIMELESS: located in, IDA PMID:17102137; EXP PMID:17141802; EXP PMID:31138685; IC PMID:9856465; 1 more
- ABRAXAS1: is active in, IBA | located in, IDA PMID:17525340; IDA PMID:17643121; NAS PMID:20656689; IEA
- ZNF750 (zinc finger protein 750): is active in, IBA | located in, IDA PMID:22364861; IDA PMID:32042337; IEA
- RPL7A: located in, HDA (part of sperm) PMID:21630459
- FAM193B: is active in, IBA | located in, IDA PMID:21177767; IEA
- PSME3: located in, HDA (part of sperm) PMID:21630459; NAS PMID:35858375; IEA
- DDX10 (DEAD-box helicase 10): is active in, IBA | located in, EXP PMID:36779599; IEA
- SREBF1: is active in, IBA | located in, EXP PMID:11477106; IDA PMID:12202038; IDA PMID:15358760; EXP PMID:32322062; 4 more
- CDC45: located in, IDA PMID:21383955; IDA PMID:22474384; TAS PMID:9660782; IEA
- RAD21: located in, EXP PMID:11073952; EXP PMID:11509732; EXP PMID:11875078; EXP PMID:12417729; 2 more
- GTF3C1: is active in, IBA | located in, IDA PMID:17409385; IEA
- AMMECR1: is active in, IBA | located in, IDA PMID:27811305; IEA
- MBD4: is active in, IBA | located in, TAS PMID:9774669; IEA
- PLCB1 (phospholipase C beta 1): located in, NAS PMID:10760467; IEA
- CTDP1: located in, IDA PMID:15723517; IEA
- SENP1: is active in, IBA | located in, TAS PMID:10652325; EXP PMID:14563852; EXP PMID:16253240; EXP PMID:25406032; 1 more
- TREX1: located in, EXP PMID:10393201; IEA
- HEY1: is active in, IBA | located in, EXP PMID:26068074; ISS; IEA
- MYH9: located in, IDA PMID:14508515
- THAP1: is active in, IBA | located in, IDA PMID:17003378
- RPS7 (ribosomal protein S7): located in, HDA (part of sperm) PMID:21630459; IDA PMID:9687515
- LSM1: located in, TAS PMID:10369684; IDA PMID:18559850
- PFN1: is active in, IBA | located in, IDA (part of smooth muscle cell) PMID:24700464; IEA
- FAM209B: located in, HDA (part of sperm) PMID:21630459
- HTT: located in, IDA PMID:12783847; IDA PMID:15654337; EXP PMID:16391387; IDA PMID:17704510; 2 more
- HECA: located in, IDA PMID:19643820; IDA PMID:22100912
- NACC2: is active in, IBA | located in, IDA PMID:22926524; ISS; IEA
- EGLN2: is active in, IBA | located in, IDA; IDA PMID:11850811; IDA PMID:12615973; EXP PMID:19339211; 1 more
- ACBD6: located in, IDA PMID:37951597; IEA
- RMP64: is active in, IBA | located in, IDA PMID:40413743; ISS; IEA
- RNF8: is active in, IBA | located in, IDA PMID:18001824; IDA PMID:18001825; EXP PMID:23233665; IEA
- ARID3C (AT-rich interaction domain 3C): is active in, IDA (part of monocyte) PMID:38231884; IBA | located in, IEA
- HDAC7: is active in, IEA | located in, EXP PMID:11262386; IDA PMID:16980613; IDA PMID:17997710; IEA
- CEMP1: located in, IDA PMID:21465469; IEA
- PLK1: is active in, IBA | located in, IDA PMID:18615013; IEA
- MED24: located in, IDA PMID:10235267; IDA PMID:24882805; IEA
- DSN1: located in, EXP PMID:15502821; EXP PMID:16585270; NAS PMID:21633384; IEA
- NUCLEOLIN (nucleolin multifunctional protein): located in, IDA (part of neuroblast (sensu Vertebrata)) PMID:15121898; IDA PMID:24071584; IEA
- WDR76: is active in, IBA | located in, IDA PMID:27248496
- GINS3: located in, NAS PMID:17467990; IDA PMID:22474384; IEA
- ZNF687: located in, EXP PMID:26849110; EXP PMID:27732854; IEA
- EXO1: is active in, IBA | located in, IDA PMID:11429708; IDA PMID:14676842; IEA
- COMMD3: located in, EXP PMID:21778237; IEA
- GTF2H4: located in, IDA PMID:27193682; IEA
- RIPK3: is active in, IDA PMID:30271893 | located in, ISS; IEA
- SNURF (SNRPN upstream open reading frame): located in, NAS PMID:10318933; IEA
- S100A7 (S100 calcium binding protein A7): located in, IDA PMID:10595935
- CARNMT1: is active in, IBA | located in, IDA PMID:26001783; IDA PMID:40473212; IEA
- CHD4: is active in, IBA | located in, EXP PMID:17626165; EXP PMID:27616479; EXP PMID:27732854; IDA PMID:28977666; 2 more
- NFKB1: is active in, IBA | located in, IDA PMID:11819787; IDA PMID:16938301; TAS PMID:1992489; IGI with IL32 (part of T cell) PMID:23729669; 3 more
- BCL2: located in, IDA PMID:7546744; IDA PMID:7896880; IEA
- RPS6KA5 (ribosomal protein S6 kinase A5): located in, IMP PMID:12628924; IDA PMID:18511904; IDA PMID:9687510; IEA
- DGKQ: located in, EXP PMID:12799190; IDA PMID:15632189; IDA PMID:17664281; IDA PMID:23610160; 1 more
- CASP6: located in, IDA PMID:27911442; IEA
- UBC (ubiquitin C): is active in, IBA | located in, HDA (part of sperm) PMID:21630459; IEA
- FBXO7: is active in, IDA PMID:33010352; IDA PMID:36646384 | located in, EXP PMID:16096642; IDA PMID:16510124; IDA PMID:18495667; IDA (part of skin fibroblast; part of primary neuron (sensu Teleostei); part of layer of hippocampus) PMID:21347293; 6 more
- PUS7: is active in, IDA PMID:35144859; IBA | located in, IDA PMID:29628141; IEA
- PTPN14 (protein tyrosine phosphatase non-receptor type 14): located in, IDA PMID:10934049; IDA PMID:22525271; IEA
- AIF1: located in, IDA PMID:22116621; ISS; IEA
- POLK: is active in, IBA | located in, IDA PMID:12414988; EXP PMID:28297716; IEA
- SETMAR: is active in, IBA | located in, EXP PMID:18263876; IC PMID:21491884; IDA PMID:22231448; IEA
- PSMD11: located in, HDA (part of sperm) PMID:21630459; IEA
- PARPBP: located in, EXP PMID:20931645; EXP PMID:22153967; IEA
- MBD3L2: located in, IDA PMID:15701600; IEA
- EIF4A3: located in, EXP PMID:10623621; EXP PMID:11991638; EXP PMID:22961380; EXP PMID:28076346; 3 more
- TBX21: is active in, IBA | located in, EXP PMID:24845384; EXP PMID:33296702; IEA; ISS
- CFAP74: located in, IMP PMID:34999892
- GRHL2: is active in, IBA | located in, IDA PMID:20938050; IDA PMID:21081122; IDA PMID:23814079; IDA PMID:25152456; 2 more
- PKP2: is active in, IBA | located in, IDA PMID:11416169; IDA PMID:11790773; IDA PMID:20613778; EXP PMID:22781308; 4 more
- MUTYH: is active in, IBA | located in, TAS PMID:7823963; IEA
- CCNP: is active in, IBA | located in, IDA PMID:28860486; IDA PMID:30087414; IEA
- MT1E: is active in, IBA | located in, IDA (part of epithelial cell of proximal tubule) PMID:8619255
- RPL37A: located in, HDA (part of sperm) PMID:21630459
- MAD1L1: located in, EXP PMID:19010891; IDA PMID:19010891; EXP PMID:9546394; IEA
- METTL13: located in, EXP PMID:27659353; ISS; IEA
- MYG1: is active in, IBA | located in, IDA PMID:19014353; IDA PMID:20377893
- INO80B: located in, EXP PMID:15556297; EXP PMID:18922472; IEA
- ATXN7L3: located in, IDA PMID:27601583; IEA
- MLLT10: is active in, IBA | located in, IDA PMID:15851025; IEA
- SFMBT1: is active in, IBA | located in, IDA PMID:17599839; IEA
- ZNF37A: is active in, IBA | located in, IDA PMID:23922231; NAS PMID:8464732; IEA
- INKA2: is active in, IBA | located in, IDA PMID:26607847; IEA
- TRIP4: is active in, IBA | located in, IDA PMID:10454579; IDA PMID:12077347; EXP PMID:20873783; IDA PMID:25219498; 2 more
- CDK19: is active in, IC PMID:25344755; IBA | located in, EXP PMID:32330417; IEA
- SHLD2: is active in, IBA | located in, EXP PMID:29656893; IDA PMID:29789392; IEA
- TTLL5: located in, EXP PMID:17116691; IEA
- TRIM28: located in, EXP PMID:24741090; IDA PMID:25593309; IDA PMID:39920527; IDA PMID:41109928; 4 more
- RPL36AL: located in, IDA PMID:25468996
- KRT1: located in, HDA (part of sperm) PMID:21630459
- PADI4: is active in, IDA PMID:32170015; IBA | located in, IDA PMID:15339660; EXP PMID:15629448; IEA
- TESC: is active in, IBA | located in, IDA PMID:17717601; IDA PMID:18321853; IDA PMID:19345287; ISS; 1 more
- TBXT: is active in, IBA | located in, IDA PMID:22611028; IDA PMID:24253444; IEA
- XPA: located in, IDA PMID:1601884; IEA
- XRCC3 (X-ray repair cross complementing 3): located in, IDA PMID:16215984; IDA PMID:26323318; IEA
- RGS3: is active in, IBA | located in, EXP PMID:10749886; IEA
- FTO (FTO alpha-ketoglutarate dependent dioxygenase): is active in, IBA | located in, EXP PMID:22002720; IDA PMID:26458103; IDA PMID:28002401; IDA PMID:30197295; 2 more
- YY1: located in, IDA PMID:10791971; IDA PMID:16260628; IDA PMID:18026119; IEA | part of, IMP PMID:22065573
- FOXI3: is active in, IDA PMID:37041148; IBA | located in, IEA
- KLHL22: colocalizes with, IDA PMID:29769719; IBA | located in, IEA
- SNX10: located in, IDA PMID:22174188; IEA
- FGF12: is active in, IBA | located in, IDA PMID:8790420; TAS PMID:8790420; IEA
- NME7: located in, IDA PMID:24807905; IEA
- DUSP26 (dual specificity phosphatase 26): located in, IDA PMID:15796912; IEA
- EEF1A1P5: located in, HDA (part of sperm) PMID:21630459
- HDGFL3: located in, IDA PMID:10581169; IEA
- NEUROG3: is active in, IBA | located in, IDA (part of epithelial cell) PMID:20807725; IEA
- MCMBP: located in, IDA PMID:17296731; IEA
- KAT7: is active in, IBA | located in, EXP PMID:10930412; EXP PMID:11278932; EXP PMID:16387653; IDA PMID:21753189; 4 more
- MAPKAPK3: is active in, IBA | located in, TAS PMID:10781029; EXP PMID:26744326; IEA
- BRD4: is active in, IBA | located in, EXP PMID:16109376; IDA PMID:20871596; IDA PMID:25593309; IEA
- TERF2 (telomeric repeat binding factor 2): located in, IDA PMID:17055345; EXP PMID:20655466; IEA
- N4BP2L2: is active in, IBA | located in, IDA PMID:19506020; IEA
- STH: located in, IDA PMID:16186110; IEA
- LGALS3: is active in, IBA | located in, IDA PMID:14961764; IDA PMID:22761016; IDA (part of epithelial cell; part of colonic mucosa) PMID:7682704; IEA
- UTP18: located in, IDA PMID:15199122
- PRKCI (protein kinase C iota): located in, IDA PMID:11260256; EXP PMID:11891849; EXP PMID:15695176; IDA PMID:21419810; 1 more
- BIRC2: is active in, IBA | located in, IDA PMID:15665297; IDA PMID:16510124; IDA PMID:18239673; IEA
- POU2F2: located in, IDA PMID:9242494; IEA
- ARIH1: is active in, IBA | located in, EXP PMID:23059369; IEA
- SNAI2 (snail family transcriptional repressor 2): is active in, IBA | located in, IDA PMID:10866665; IDA PMID:25893292; IDA PMID:29910125; IEA
- ZNF418: is active in, IDA PMID:18084723; IBA | located in, IEA
- LUZP4: located in, EXP PMID:12032826; EXP PMID:25662211; IEA
- RANBP2: is active in, IDA PMID:32393512 | located in, EXP PMID:7775481; IEA
- NDRG1: located in, IDA PMID:9766676; IEA
- ARHGEF5: is active in, IBA | located in, IDA PMID:14662653; IEA
- CEBPD: is active in, IBA | located in, NAS PMID:20102225; IEA
- HDGF: is active in, IBA | located in, EXP PMID:11751870; EXP PMID:26845719; IDA PMID:26845719; IEA
- VCPIP1 (valosin containing protein interacting protein 1): located in, IDA PMID:32649882; IEA
- SLBP: located in, EXP PMID:12588979; IDA PMID:15829567; IEA
- NTHL1: is active in, IBA | located in, EXP PMID:10882850; IDA PMID:12531031; EXP PMID:9611236; IEA
- OTUD3: is active in, IDA PMID:35675826 | located in, IEA
- CDK8 (cyclin dependent kinase 8): is active in, IBA | located in, IDA PMID:16109376; IEA
- BLMH: located in, HDA (part of sperm) PMID:21630459; TAS PMID:8639621
- JUNB: located in, NAS PMID:20102225; NAS PMID:23661758; IEA
- COTL1: located in, EXP PMID:19807693; IEA
- TECR: located in, HDA (part of sperm) PMID:21630459
- ZNF341: is active in, IBA | located in, IDA PMID:29907690; EXP PMID:29907691; IEA
- FGF13: is active in, IBA | located in, EXP PMID:10644718; IDA PMID:8790420; ISS; IEA; 1 more
- SPANXC: located in, TAS PMID:10626816; HDA (part of sperm) PMID:21630459; IEA
- WASL: is active in, IBA | located in, IDA PMID:16767080; IEA
- MICAL3: located in, IDA PMID:24440334; IEA
- RPS3: is active in, IBA | located in, IDA PMID:14988002; IDA PMID:16814409; IDA (existence overlaps DNA damage response) PMID:17560175; IDA PMID:18045535; 7 more
- SRSF6: located in, EXP PMID:12549914; EXP PMID:22767602; IEA
- MFAP3L: located in, IDA PMID:24735981; IEA
- MYOCD: is active in, IBA | located in, IDA PMID:14970199; IEA
- MAT2A: is active in, IDA PMID:25900080
- SLF2: is active in, IBA | located in, IDA PMID:24561620; EXP PMID:25931565; IEA
- SPOP: is active in, IBA | located in, IDA PMID:22085717; EXP PMID:37622993; EXP PMID:38018242; TAS PMID:9414087; 1 more
- SETSIP: is active in, IBA | located in, IDA PMID:22869753; IEA
- BACH2: is active in, IBA | located in, EXP PMID:17018862; NAS PMID:23661758; NAS PMID:27052415; EXP PMID:28530713; 1 more
- APOBEC3H: is active in, IBA | located in, IDA PMID:18779051; EXP PMID:21653666; IEA
- ATP5PO: located in, HDA (part of sperm) PMID:21630459
- TAF2: located in, EXP PMID:23332750; EXP PMID:9774672; IEA
- ZYX: located in, IDA (part of mammary gland epithelial cell) PMID:24036928; IEA
- POLR1E: located in, NAS PMID:23150253
- TEX264: is active in, IBA | located in, IDA PMID:32152270; IEA
- APBB1: is active in, IBA | located in, EXP PMID:15031292; IDA PMID:18468999; EXP PMID:18922798; IDA PMID:19343227; 2 more
- FRA10AC1: located in, IMP PMID:34694367; IEA
- POLR3H (RNA polymerase III subunit H): located in, EXP PMID:33335104; NAS PMID:33558764; IEA
- RAB3IP (RAB3A interacting protein): located in, IDA PMID:12007189; IEA
- ING3: is active in, IBA | located in, NAS PMID:14966270; IEA
- ZNF574: is active in, IBA | located in, IDA PMID:40328246; IEA
- BRF1: is active in, IBA | located in, NAS PMID:11121026; IEA
- EFTUD2: located in, EXP PMID:26912367; IDA PMID:28076346; EXP PMID:28502770; EXP PMID:28781166; 7 more
- ANKRD1: is active in, IBA | located in, IDA PMID:12054667; IDA PMID:19608030; IDA PMID:7730328; IEA
- NR1I2 (nuclear receptor subfamily 1 group I member 2): is active in, ISS (part of intestinal mucosa); IBA | located in, EXP PMID:26534988; IEA
- SRPK3: is active in, IBA | located in, IDA PMID:39073169; IEA
- SP6: is active in, IBA | located in, IEA | part of, IEA
- ZBTB18: is active in, IBA | located in, IDA PMID:25796446; TAS PMID:9013868; IEA
- DNMT3B: is active in, IBA | located in, TAS PMID:10433969; IDA PMID:17303076; NAS PMID:32083663; IEA
- XPO4: is active in, IDA PMID:10944119 | located in, EXP PMID:16449645; IEA
- CAVIN1: located in, IDA PMID:15242332; EXP PMID:17026959; IEA
- DUSP4 (dual specificity phosphatase 4): is active in, IBA | located in, IDA PMID:7535768; IEA
- STX1B: located in, IDA (part of cerebral cortex neuron) PMID:18691641; IEA
- HNF1A: is active in, IBA | located in, EXP PMID:10966642; IDA PMID:12530534; IDA PMID:15355349; EXP PMID:38018242; 1 more
- HNRNPH1 (heterogeneous nuclear ribonucleoprotein H1): located in, IDA PMID:24910439; TAS PMID:7499401
- RBMS1: is active in, IBA | located in, NAS PMID:7838710; IEA
- PSMD10: is active in, IBA | located in, IDA PMID:18040287; IEA
- CENPK: located in, NAS PMID:36085283; IEA
- PAGE4: located in, IDA PMID:24559171; IEA
- TTI2: located in, NAS PMID:20810650
- TCF7L2: located in, IDA PMID:16532032; IDA PMID:19304756; IDA PMID:19386626; IDA PMID:9065401; 1 more
- MCM7: is active in, IBA | located in, IDA PMID:21383955; IDA PMID:22474384; IEA
- RBMXL2 (RBMX like 2): located in, EXP PMID:10958650; IEA
- INTS8: is active in, IDA PMID:34004147; IDA PMID:39032490 | located in, NAS PMID:32647223; IEA
- CPEB3: is active in, IBA | located in, IDA PMID:20639532; IDA PMID:22730302; IEA
- CARD19 (caspase recruitment domain family member 19): located in, NAS PMID:15637807; IEA
- COPRS: is active in, IBA | located in, IDA PMID:18404153; IEA
- HNRNPDL: located in, EXP PMID:11705999; EXP PMID:12406575; IDA PMID:9538234; IEA
- GBP2: located in, IDA PMID:17266443; IDA PMID:21151871
- ZBTB5: is active in, IBA | located in, IDA PMID:19491398; IEA
- OGG1: is active in, IBA | located in, IDA PMID:19506022; IEA
- CPSF2: located in, NAS PMID:34230059; IEA
- KRT13: located in, HDA (part of sperm) PMID:21630459
- SACS: located in, IDA PMID:19208651
- GEMIN8: located in, IDA PMID:16434402
- MX1: is active in, IBA | located in, EXP PMID:20603636; IEA
- PSMB2: is active in, IDA PMID:34711951; IBA | located in, EXP PMID:12181345; HDA (part of sperm) PMID:21630459; NAS PMID:32134919; NAS PMID:33019542; 2 more
- DCAF16: located in, EXP PMID:31209349; IEA
- MCM3: is active in, IBA | located in, IDA PMID:20531406; IDA PMID:21383955; IDA PMID:22474384; IEA
- PRKRIP1: located in, EXP PMID:28502770; EXP PMID:30705154; IEA
- HINT3: located in, IMP PMID:17870088; IEA
- NANOGP8: is active in, IBA | located in, IDA PMID:16623708; IEA
- PGBDF: located in, IDA PMID:42276287; IEA
- ZBTB6: located in, TAS PMID:7958847; IEA
- SUPV3L1: located in, IDA PMID:17352692; IEA
- PRMT2IP: is active in, IBA | located in, IDA PMID:38892217; IEA
- AIRE: is active in, IBA | located in, EXP PMID:14974083; EXP PMID:26084028; TAS PMID:9398839; NAS PMID:9398840; 1 more
- CECR2: located in, IDA PMID:12762840; IDA PMID:25593309; IEA
- RBBP8: located in, TAS PMID:10764811; EXP PMID:17965729; NAS PMID:18171670; EXP PMID:23623683; 1 more
- GMEB1: is active in, IBA | located in, IDA PMID:10386584; TAS PMID:10386584; IEA
- ZBTB4: is active in, IBA | located in, IDA PMID:16354688; IEA
- STK24: located in, IDA PMID:12107159; IEA
- KDM7A: is active in, IBA | located in, IC PMID:20023638; IEA
- POLR1C: located in, NAS PMID:23150253; EXP PMID:26151409; IDA PMID:33335104; NAS PMID:33558764; 1 more
- CCDC85B: is active in, IBA | located in, IDA PMID:17014843; IDA PMID:17873903; IDA PMID:25009281; IEA
- CT83: located in, HDA (part of sperm) PMID:21630459
- DHFR: located in, EXP PMID:22235121; IEA
- ZGPAT: is active in, IBA | located in, IDA PMID:19644445; IEA
- SSBP1 (single stranded DNA binding protein 1): located in, HDA (part of sperm) PMID:21630459
- BCL9L: located in, IDA PMID:15574752; IDA PMID:17129358; IDA PMID:17309600; IC PMID:19328798; 1 more
- MACROH2A2: is active in, IBA | located in, EXP PMID:11262398; EXP PMID:11331621; EXP PMID:15621527; IEA
- DPF2: located in, EXP PMID:28533407; IDA PMID:29429572; IEA
- BCL11A: is active in, IBA | located in, IDA PMID:19616629; IEA
- SOD1: is active in, IBA | located in, IDA (part of alveolar macrophage; part of epithelial cell of lung; part of fibroblast of lung; part of capillary endothelial cell; part of leukocyte) PMID:1332049; IDA PMID:17504823; HDA (part of sperm) PMID:21630459; IDA PMID:22496122; 3 more
- ESR1: is active in, IDA PMID:20074560; IBA | located in, IDA PMID:15569929; IDA PMID:17505058; IDA PMID:20074560; IDA PMID:20080953; 4 more
- TUBB4A: located in, HDA (part of sperm) PMID:21630459
- SYK: located in, IDA PMID:23071339
- ADAM19 (ADAM metallopeptidase domain 19): located in, IDA (part of placenta; part of placental villous trophoblast; part of placenta; part of syncytiotrophoblast cell; part of placenta) PMID:19727588
- ANKLE1: colocalizes with, IDA PMID:22399800; IMP PMID:27245214 | located in, IEA
- ZNF830: is active in, IBA | located in, EXP PMID:25599396; IEA
- HNRNPA3: located in, IDA PMID:22720776; IEA
- ASH2L: located in, IDA PMID:15199122; IDA PMID:17500065; IDA PMID:18245475; IMP PMID:22723415; 1 more
- ACTR5: located in, IDA PMID:18026119; EXP PMID:18163988; IDA PMID:19014934; IEA
- GABPA (GA binding protein transcription factor subunit alpha): is active in, IBA | located in, TAS PMID:9016666; IDA PMID:9857059; IEA
- RAD23B: located in, EXP PMID:16253613; IDA PMID:32209475; TAS PMID:8168482; IEA
- ACSS2: located in, IDA PMID:28552616; IEA
- GAPDH: located in, HDA (part of sperm) PMID:21630459; ISS; IEA | part of, IDA PMID:28404743
- ZHX1: is active in, IDA PMID:17056598; IBA; IEA | located in, IDA PMID:12237128; IDA PMID:17303076; IEA
- RPA3: located in, EXP PMID:17596542; EXP PMID:9430682; IEA
- BAG6: located in, IDA PMID:14960581; IDA PMID:17403783; IDA PMID:21636303; IDA PMID:29042515; 1 more
- ERCC5: located in, EXP PMID:16246722; IDA PMID:26833090; EXP PMID:7651464; IDA PMID:8710877; 1 more
- LIMK2: is active in, IBA | located in, TAS PMID:8954941; IEA
- S100A9 (S100 calcium binding protein A9): located in, HDA (part of sperm) PMID:21630459
- MSH3: is active in, IBA | located in, IDA PMID:26300262
- MLIP: located in, EXP PMID:34581780; ISS; IEA
- MAP2K2: located in, TAS PMID:19565474
- PRDM12: is active in, IBA | located in, IDA PMID:26005867; IEA
- PSMA8: is active in, IBA | located in, HDA (part of sperm) PMID:21630459; ISS; IEA
- SMU1: located in, EXP PMID:24945353; IDA PMID:28781166; IEA
- UBXN6 (UBX domain protein 6): located in, EXP PMID:18656546; IEA
- RAD51: located in, IDA PMID:12442171; IDA PMID:14636569; EXP PMID:15665856; IDA PMID:16215984; 11 more
- SRSF11: located in, TAS PMID:1896467; IEA
- PWP1: is active in, IBA | located in, TAS PMID:7828893; IEA
- TMEM8B: located in, EXP PMID:17641538; IEA
- MICAL2: located in, IDA PMID:24440334; IEA
- TRAF7: is active in, IBA | located in, EXP PMID:37086853; IEA
- TMPO: located in, IDA PMID:17284516; TAS PMID:8530026; IEA
- SAP18: is active in, IBA | located in, IDA PMID:12665594; EXP PMID:16314458; NAS PMID:29934576; IEA
- SERPINA3: located in, TAS PMID:14668352
- SAGE1: located in, IDA PMID:31429579; IEA
- PSMD8: is active in, IBA | located in, HDA (part of sperm) PMID:21630459
- CTBP1: is active in, IBA | located in, IDA PMID:16702210; ISS; IEA
- HIF3A: is active in, IBA | located in, EXP PMID:16775626; EXP PMID:19694616; IEA
- MYCBP2 (MYC binding protein 2): is active in, IBA | located in, IDA PMID:26304119; EXP PMID:9689053; IEA
- NR3C1: is active in, IDA PMID:28139699; IBA | located in, IDA PMID:15769988; IDA PMID:17635946; IC PMID:1894621; IDA PMID:22022502; 7 more
- CIAPIN1: located in, EXP PMID:16957168; IEA
- HSP90B1: located in, HDA (part of sperm) PMID:21630459
- CDK14: is active in, IBA | located in, TAS PMID:9202329; IEA
- TRIB1: is active in, IBA | located in, IDA PMID:17452330
- CDK10: is active in, IBA | located in, IDA PMID:11006117
- RARA: is active in, IBA | located in, IDA PMID:18845237; EXP PMID:19850744; IDA PMID:19917671; IDA PMID:20080953; 2 more
- HDAC8: located in, EXP PMID:10748112; TAS PMID:12711221; EXP PMID:14701748; IEA
- SF3B1: located in, IDA PMID:18559850; IDA PMID:27720643; IDA PMID:28541300; IDA PMID:28781166; 5 more
- ZNF268: is active in, IBA | located in, NAS PMID:11311945; IDA PMID:12822888; IDA PMID:23665872; IEA
- SMC1A: is active in, IBA | located in, IDA PMID:11076961; NAS PMID:32409525; IEA
- GPS2: located in, IDA PMID:19858209; EXP PMID:24943844; IDA PMID:29499132; ISS; 1 more
- HOXA7: is active in, IBA | located in, IC PMID:11435435; IEA
- YBX3: is active in, IBA | located in, IEA; ISS PMID:22711822
- ING4 (inhibitor of growth family member 4): is active in, IBA | located in, IDA PMID:15029197; IEA
- MEIOB: is active in, IBA | located in, IMP PMID:35991565; IDA PMID:36331299; IEA
- MED17: located in, IDA PMID:10235267; IDA PMID:24882805; IEA
- HDAC10: located in, EXP PMID:11677242; EXP PMID:11726666; EXP PMID:11739383; IDA PMID:11739383; 2 more

GO term: nucleus
A membrane-bounded organelle of eukaryotic cells in which chromosomes are housed and replicated. In most cells, the nucleus contains all of the cell's chromosomes except the organellar chromosomes, and is the site of RNA synthesis and processing. In some species, or in specialized cell types, RNA metabolism or DNA replication may be absent.
Identifier: GO:0005634
Synonyms: cell nucleus
Parent terms: is a intracellular membrane-bounded organelle
Child terms with annotated genes: nuclear envelope (464); nuclear microtubule (1); nuclear lumen (4327); nuclear inclusion body (12); germ cell nucleus (33); megasporocyte nucleus (2); pronucleus (16); nuclear protein-containing complex (1490)
